Organism: Homo sapiens
Source: Human Reference Atlas ASCT+B tables
Organ: allen brain
References: Siletti, Kimberly et al. 2022. "Transcriptomic diversity of cell types across the adult human brain." bioRxiv. https://doi.org/10.1101/2022.10.12.511898; https://doi.org/10.1101/2022.10.12.511898

Gene markers (2):
- ST18 (ST18 C2H2C-type zinc finger transcription factor)
- IL1RAPL2 (interleukin 1 receptor accessory protein like 2)

Cell type: Splat_238, allen brain
Located in: gray matter of forebrain
